Organism: Xenopus tropicalis
Source: Alliance of Genome Resources disease annotations
Evidence codes: IEA electronic annotation

Associated genes (6):
- ccng1 (cyclin G1): marker via orthology, IEA based on CCNG1 (Hsa)
- gstm1 (glutathione S-transferase mu 1): implicated via orthology, IEA based on GSTM1 (Hsa)
- cyp1a1 (cytochrome P450 family 1 subfamily A member 1): implicated via orthology, IEA based on CYP1A1 (Hsa)
- gstt1 (glutathione S-transferase theta 1): implicated via orthology, IEA based on GSTT1 (Hsa)
- ccng2 (cyclin G2): marker via orthology, IEA based on CCNG2 (Hsa)
- kdm4c (lysine (K)-specific demethylase 4C): implicated via orthology, IEA based on KDM4C (Hsa)

Further genes annotated to more specific terms (64):
acod1, ada, ada.2, adipoq, bcl2, birc2, brinp3, cav2, ccnd1, cdc73, cdkn1a, cdkn2b, cttn, ddr2, erbb2, erbb3, erbb4, fancbl, fancc, fancf, fancg, fanci, fancl, fancm, fgfr4,
fos, fosb, fosl1, fosl2, fubp1, gja1, hgf, ifng, il10, ing1, jak3, jun, junb, jund, LOC100494106, LOC100494615, LOC100495359, LOC100495518, LOC101731511, LOC116410450, map2k4, met, mmp9.2, mtus1, nuf2,
ogg1, ptpn13, serpine1, slc1a5, slc3a2, slc7a11, slc7a5, sox2, stat3, stat3.2, tnfrsf10b, tp53, XB5769266, xpc

Disease: head and neck cancer
An organ system cancer that arises in the head or neck region. This region includes the nasal cavity, sinuses, lips, mouth, salivary glands, throat, or larynx.
Identifier: DOID:11934
Synonyms: cancer of head and neck; head/neck neoplasm; head and neck malignant neoplasia; head and neck neoplasm; head and neck tumours; tumor of head and neck
Parent terms: is a organ system cancer; is a Head and Neck Neoplasms
Child terms with annotated genes: head and neck carcinoma (64)
